Organism: Homo sapiens
Source: miEAA, miRTarBase mature

microRNAs (6):
- hsa-miR-181a-5p
- hsa-miR-181b-5p
- hsa-miR-181c-5p
- hsa-miR-181d-5p
- hsa-miR-324-5p
- hsa-miR-34a-5p

microRNA set: WASHC5
